Organism: Drosophila melanogaster
Source: singleCellBase
Tissue: Eye

Markers, PMID 32431014 (9):
- ab (abrupt)
- Cda4 (Chitin deacetylase-like 4)
- CG14984 (uncharacterized protein)
- Doc1 (Dorsocross1)
- Doc2 (Dorsocross2)
- Doc3 (Dorsocross3)
- knr1
- knrl (knirps-like)
- opa (odd paired)

Cell type: Peripodial membrane lateral, Eye
Papers: Identification of genomic enhancers through spatial integration of single-cell transcriptomics and epigenomics
